Organism: Mus musculus
Source: singleCellBase
Tissue: Liver

Markers, PMID 32362324 (20):
- Cbfa2t3 (CBFA2/RUNX1 translocation partner 3)
- Cd209a (CD209a antigen)
- Cd7 (CD7 antigen)
- Coro1a (coronin, actin binding protein 1A)
- Crip1 (cysteine-rich protein 1)
- Flt3 (FMS-like tyrosine kinase 3)
- Fxyd5 (FXYD domain-containing ion transport regulator 5)
- Gm2a (GM2 ganglioside activator protein)
- H2-Oa (histocompatibility 2, O region alpha locus)
- Klrd1 (killer cell lectin-like receptor, subfamily D, member 1)
- Lgals1 (lectin, galactose binding, soluble 1)
- Lsp1 (lymphocyte specific 1)
- Napsa (napsin A aspartic peptidase)
- S100a10 (S100 calcium binding protein A10 (calpactin))
- S100a11 (S100 calcium binding protein A11)
- S100a4 (S100 calcium binding protein A4)
- S100a6 (S100 calcium binding protein A6 (calcyclin))
- Tagln2 (transgelin 2)
- Tppp3 (tubulin polymerization-promoting protein family member 3)
- Vim (vimentin)

Cell type: Ly6clo-rm, Liver
Papers: Niche-Specific Reprogramming of Epigenetic Landscapes Drives Myeloid Cell Diversity in Nonalcoholic Steatohepatitis
